Organism: Mus musculus
Source: DoRothEA, low-confidence levels D and E
Confidence scale: A (highest, curated) to E (lowest, predicted from motifs or co-expression)

Confidence E, positive mode of regulation (341):
Abi3 Abtb1 Ace Ada Adamts10 Adamts7 Adcy4 Adgra2 Adgrl4 Afap1l1 AI837181 Aip Angpt2 Ankrd13b Ankrd13d Ano2 Ap1g1 Apbb1 Aplnr Apol10a Apol10b Apol11a Apol11b Apol9a Apol9b
Aqp7 Arap3 Arhgap17 Arhgef15 Arhgef2 Arhgef40 Arid5a Atg16l2 Avpr2 Banp Bcl6b Bmp1 Bst1 Bst2 Btg1 Calhm2 Card10 Casp1 Ccdc102a Ccm2l Ccrl2 Cd34 Cd40 Cd79b Cdc37
Cdh24 Cdh5 Cdr2l Cebpd Cgas Chrd Chst14 Cimap1b Cldn11 Cldn15 Cldn5 Clec11a Clec14a Clec1a Clec4f Clint1 Cmtm3 Cnrip1 Col6a1 Col6a2 Colgalt1 Coro2b Cox4i2 Coxfa4l2 Cplx1
Cpne2 Cpt1c Crem Crocc Crtap Csf1 Ctsf Cygb Cyyr1 D030056L22Rik Dab2 Ddah2 Dennd2a Dipk2b Dlc1 Dll4 Dnah17 Dnajb1 Dock6 Dysf Ebf3 Ecscr Efcc1 Efemp2 Egfl7
Ehbp1l1 Elmo1 Emcn Eng Esam Eva1b Exoc3l2 Exoc3l4 Fam110b Fam124a Fam124b Fam167b Fam193b Fcgrt Fes Fgf7 Fkbp8 Fli1 Flt3l Flt4 Fscn1 Gabarapl1 Gbgt1 Gdf15 Gdpd3
Gdpd5 Gimap1 Gimap3 Gimap5 Gja4 Gmfg Gnai2 Gng11 Gnptg Gpr153 Gpr162 Gpsm3 Gsdmd Gucy1a1 Gypc H2-Q5 H2-T13 Haao Hbegf Hdac7 Hey1 Hey2 Hic1 Hoxb2 Hoxd9
Hpcal1 Hsd17b14 Hspa12b Hspa1a Hspa1b Htra1 Icam2 Ier5l Iffo1 Ifitm1 Ifitm2 Ifitm3 Ifitm6 Ifitm7 Igfbp7 Inf2 Irf7 Isg15 Islr Itgb1bp1 Itpkb Kank3 Kcnj2 Kcnj8 Kif17
Klf2 Lama4 Larp6 Lcat Ldb2 Lhfp Loxhd1 Lpar6 Lrrc32 Lrrc8c Ltbp3 Lurap1l Ly6e Lyl1 Map3k11 Mapk11 Mapk12 Mcrip1 Mecom Meis2 Meox2 Mier2 Miip Mill1 Mill2
Mknk1 Mlkl Mmp17 Mmrn2 Mocs1 Ms4a14 Msx1 Mxra8 Myct1 Myo15b Myom1 Naaladl1 Nbl1 Nckap5l Nfatc4 Notch1 Nova2 Npdc1 Nrgn Nrm Nrn1 Nrros Nupr1 Nxn Opn1sw
Pak1 Palm Pcdh12 Pcdh18 Pced1a Pde10a Pde9a Pdgfrb Pear1 Pkn3 Plekhg2 Plod3 Plvap Plxdc1 Plxnd1 Ppm1f Ppm1m Ppp1r12c Ppp1r15a Psmb9 Ptprs Pxn Rab3il1 Ramp2 Ramp3
Rarg Rarres2 Rasgrf2 Rasgrp2 Rasgrp3 Rasip1 Rbp7 Rcn3 Rem1 Rftn1 Rhoc Rhoj Ripor3 Rnf125 Robo3 Ror2 Rps8 Rtl5 Rusc2 S100a13 S100a4 Scarf1 Scarf2 Scn1b Sema4c
Sfxn3 Sgpp2 Sh2d3c Sh3kbp1 Shank3 Shfl Shroom4 Sipa1 Slc15a3 Slc16a14 Slc16a4 Slc24a3 Slc27a3 Slc35g2 Smtn Sorbs3 Sox17 Spon2 Spry1 Ssc5d St3gal5 St8sia4 Stard8 Stat6 Stc1
Stk10 Stxbp1 Syde1 Tamalin Tbx2 Tcea2 Tcf4 Tcf7l1 Tcim Tcirg1 Tdrp Tescl Tgfb1 Tgfb1i1 Thbs3 Thpo Thsd1 Tie1 Tmco6 Tmem200b Tmem273 Tmem44 Tnfrsf14 Tnfrsf1b Tnfrsf4
Tnfsf12 Trpv2 Tspan4 Twist1 Uba7 Ube2l6 Ushbp1 Vamp5 Vegfb Vegfc Vim Zbtb46 Zfp467 Zfp503 Zfp78 Zglp1

Transcription factor: Hlx (H2.0-like homeobox)
